Relations of Homo sapiens FGF22 in curated interaction databases, through Pathway Commons

FGF22 interacts with FGFBP1 (BIND) [PMID 15806171]; PTX3 (BioGRID) [PMID 25912421].